# ZNF529 (zinc finger protein 529)

Organism: Homo sapiens
Source: ChEA3 tissue library, breast
Content: genes co-expressed with the factor in samples of this tissue

Co-expressed genes (300):
ZNF382, RRN3P1, RP11-381O7.3, FLVCR1, ZMYM6, ZNF101, RINL, SEC14L3, POLN, CALN1, AMER2, C12orf56, AGGF1P7, ZNF44, CFAP299, FAM163A, ZNF548, RP11-552E4.3, LAMTOR3P2, AGGF1P8, ARL4AP1, OR2A14, OR4C9P, ZNF663P, HSP90AA5P,
RP11-667K14.8, RP11-79J24.1, RNASE11, GPR75, RP11-444B24.2, MTND2P3, RP11-281O15.5, RP11-1324A7.2, RP11-368M16.8, RP11-655B23.1, RP11-756D7.1, NXT1P1, SUCLG2P2, PMS2P11, TRAV8-3, FAUP2, RBMXL1, PINLYP, TBC1D29P, FAM131A, RBMXP1, GABRG3, ZNF233, OR7D2, RP11-262M14.2,
RPS27AP14, RPL5P19, LSM3P4, AC105443.2, ATP1B3P1, BMS1P17, RP11-382D8.3, OR2A25, CTD-3214H19.12, RP11-271K11.1, OR4A49P, PLEKHA3P1, TOX4P1, RPH3A, RP1-15D7.1, PPP6R2P1, GYPE, DEFB108B, AGGF1P5, MTND1P10, ACTBP12, EBLN2, PTGES3L, AGGF1P4, PSMA6P1,
PSMD11, USP11, CFL1P1, RP11-34P1.1, RP11-129H15.4, CH17-60O17.11, IGHVII-44-2D, SACK1C, HSFY1, CTD-2014N11.1, IGHV3-35, RP11-126O22.6, TEX13A, AC129778.2, CARMIL3, THOC5, RP11-74M13.5, CTD-3222D19.2, KRT8P17, CCR4, CYP3A43, FAM27D1, SYCP2L, SETD1A, AC131097.4,
GGNBP1, RIMS1, FDXACB1, ZNF568, BTBD6P1, ZNF17, LRRIQ1, RBM48, RP11-213G2.5, FBXW4P1, UBE2Q2P2, PRMT1P1, FAUP1, XRRA1, PRKD2, NOL9, PSAT1P2, SLC9A4, VSTM4, RP11-113C12.4, KCNV1, ZNF445, AC002400.1, RP11-383G6.4, RP11-23E10.4,
USP16, RPL7P56, PECR, ZNF99, SUPT20HL2, ZFP37, CTD-2521M24.4, S1PR4, RP11-182N22.7, LRRC2, SLC25A34, CATSPER2P1, TCF23, RP11-762H8.2, HLA-T, DDX50P1, PABPC1P11, MTND4P30, TRIM60, SLC5A7, KDM2B, CDK5RAP1, TUBB8P10, GFRAL, SPMIP8,
ZNF566, FNTB, ZC3H12B, RP11-33O4.2, ARHGDIG, RPGRIP1L, RP11-718B12.1, NBPF17P, SMIM21, AKAP6, RP11-126O22.8, OAZ3, RP11-798G7.4, ZNF430, USP9YP21, ZNF383, OR2A12, SMAD2, NFATC3, FGF13, RP11-548H18.2, NANOGNB, COPS7B, TSPYL3, NXT1,
GDPD4, ANXA13, GLRA2, SYTL4, KRTAP9-6, RP11-162O14.1, RP11-162O14.2, NR2C1, LRP2BP, APBA2, ZNF843, LILRA2, RP11-574M7.1, EP300, RP11-468E2.4, XYLB, VAX1, NR4A2, ZNF519, ZNF726, SNX29P2, ZNF549, RPL32P9, ZNF724, PHLPP1,
SLC27A5, F2RL3, CYLD, AC096582.9, FCRL2, ZNF8, TYW5, CYSLTR2, CATSPERG, SYT5, ZNF154, PCDHGA8, ACADL, DUS3L, CEP41, ZNF225, CTD-3105H18.14, KCNJ10, TRAV9-2, ASPA, GK5, RP11-346I3.2, CLLU1, SLC51A, LRRC49,
RGPD5, FAM124B, ZNF829, CYB5R5, GPAA1P2, CTD-2265D6.2, MTCO1P25, ZNF716, CROCCP3, TPRXL, ZNF506, EFHC1, TLCD3B, RP11-15G8.1, HSP90AB7P, RP11-621K7.1, CA5A, HSPD1P3, TRMT9B, MANSC1, RNF125, ABCB9, THOC1, ANKRD45, ZNF793,
POMZP3, DDX39A, ZFPM2, ASB18, RPS6KA5, IGHVII-28-2, AC025335.1, MORN3, PRAM1, ALG11, AP4S1, RP11-726G1.1, PIGP, PIGL, ZNF284, ZNF439, ZNF713, ZNF605, VWA3B, ZKSCAN3, CRIPTO3, B4GALNT2, TPT1P3, LRIT3, SULT1C5P,
SERPINA10, NBPF12, CYB561A3, RP11-111M22.2, NOS2P3, CHRM5, RP11-722G7.1, SPEF2, SPACA6, SANBR, FAM117B, ZNF850, GALR1, ZNF345, TMEM236, CTC-484M2.1, CCNB3P1, MAP7D2, HAVCR1, BNIP3P28, RGS13, RP11-169L17.3, RASGRP3, RP11-58E21.1, AC083899.1
